Organism: Homo sapiens
Source: DisGeNET, curated associations
Class: Neoplastic Process

Associated genes (4):
- ALK (ALK receptor tyrosine kinase): score 0.60; CGI, CTD; 6 papers
- STAT3 (signal transducer and activator of transcription 3): score 0.40; CTD; 1 papers
- HSP90AA1 (heat shock protein 90 alpha family class A member 1): score 0.32; CTD; 1 papers
- TWIST1 (twist family bHLH transcription factor 1): score 0.30; CTD; 1 papers

Disease: Ki-1+ Anaplastic Large Cell Lymphoma
UMLS: C0206180
